ICD10:E10
Homo sapiens, DISEASES (Jensen lab), knowledge channel; confidence from 1 to 5

Genes annotated directly: confidence 5, MedlinePlus (14):
CCR5, CTLA4, FOXP3, HLA-DQA1, HLA-DQB1, HLA-DRB1, HNF1A, IL2RA, IL6, INS, ITPR3, OAS1, PTPN22, SUMO4
